Relations of Homo sapiens GLYATL2 in curated interaction databases, through Pathway Commons

GLYATL2 interacts with SMARCA2 (BioGRID) [PMID 12437990].